MRM1
Homo sapiens, miEAA, miRTarBase mature

microRNAs (2):
hsa-let-7b-5p, hsa-miR-26b-5p
